BL2014 (AGAP3)
Homo sapiens, Harmonizome dataset NURSA Protein Complexes

Set type: protein complex
Association: protein-protein complex associations by identification of protein in complex recovered using IP-MS
Measurement: protein complex by immuno-precipitation followed by mass spectrometry

Genes (41):
- AIP (AHR interacting HSP90 co-chaperone)
- CCAR1 (cell division cycle and apoptosis regulator 1)
- CHD8 (chromodomain helicase DNA binding protein 8)
- CTNND1 (catenin delta 1)
- DDX19A (DEAD-box helicase 19A)
- DDX39A (DExD-box helicase 39A)
- DDX41 (DEAD-box helicase 41)
- DDX46 (DEAD-box helicase 46)
- DDX5 (DEAD-box helicase 5)
- FIS1 (fission, mitochondrial 1)
- FOXP1 (forkhead box P1)
- GMIP (GEM interacting protein)
- HCFC1 (host cell factor C1)
- HDAC1 (histone deacetylase 1)
- HNRNPU (heterogeneous nuclear ribonucleoprotein U)
- HSP90AA1 (heat shock protein 90 alpha family class A member 1)
- HSP90AB1 (heat shock protein 90 alpha family class B member 1)
- HSPA1B (heat shock protein family A (Hsp70) member 1B)
- HSPA5 (heat shock protein family A (Hsp70) member 5)
- KIF22 (kinesin family member 22)
- LMNA (lamin A/C)
- MAD1L1 (mitotic arrest deficient 1 like 1)
- MATR3 (matrin 3)
- NDRG1 (N-myc downstream regulated 1)
- PABPC1 (poly(A) binding protein cytoplasmic 1)
- PABPC4 (poly(A) binding protein cytoplasmic 4)
- PAIP1 (poly(A) binding protein interacting protein 1)
- PARP1 (poly(ADP-ribose) polymerase 1)
- PCBP1 (poly(rC) binding protein 1)
- PFKP (phosphofructokinase, platelet)
- PLIN3 (perilipin 3)
- PRDX1 (peroxiredoxin 1)
- PUF60 (poly(U) binding splicing factor 60)
- RANGAP1 (Ran GTPase activating protein 1)
- RFC2 (replication factor C subunit 2)
- RPL26L1 (ribosomal protein L26 like 1)
- TARDBP (TAR DNA binding protein)
- TUBA3E (tubulin alpha 3e)
- TUBB (tubulin beta class I)
- VAC14 (VAC14 component of PIKFYVE complex)
- ZBTB21 (zinc finger and BTB domain containing 21)
